BCL11B (BCL11 transcription factor B)
Homo sapiens, DoRothEA, low-confidence levels D and E

Confidence scale: A (highest, curated) to E (lowest, predicted from motifs or co-expression)

Confidence E, positive mode of regulation (426):
ABO, ABTB3, ACAP1, ACP5, ADAM28, ADGRG5, AKNA, ALDH3A1, ANO9, ANXA8, APBA2, APBB1IP, APOBEC3C, APOBEC3D, APOBEC3G, ARAP2, ARHGAP25, ARHGAP27, ARHGAP30, ARHGAP9, ARHGEF19, ASCL2, ATP10B, ATP2A3, BARX2,
BCAS1, BCL11A, BCL2L10, BICDL1, BIK, BIN2, BLK, BLNK, BTLA, BTN3A2, C11orf21, C16orf54, C19orf33, C1orf74, C4orf50, CACNA1I, CALHM6, CAMK4, CARD11, CARMIL2, CASP10, CASP2, CASP8, CASS4, CCDC88B,
CCDC88C, CCL5, CCR4, CCR5, CD2, CD200R1, CD226, CD24, CD244, CD247, CD27, CD28, CD3D, CD3E, CD3G, CD48, CD5, CD52, CD6, CD69, CD7, CD8A, CD8B, CD96, CDC42BPG,
CDC42SE2, CDCA7, CDCP1, CDH1, CDHR1, CDS1, CEACAM21, CELSR1, CENPF, CENPK, CEP72, CERKL, CLCA2, CLEC2D, COL17A1, CORO2A, CRAMP1, CRTAM, CRYBG1, CRYBG2, CSK, CST7, CTLA4, CTSW, CXCL16,
CXCR3, CXCR4, CYB561, CYP2S1, DAPP1, DEF6, DENND1C, DENND2D, DGKA, DLX5, DOCK2, DOCK8, DSC2, DSC3, DSG1, DSP, DUOXA1, E2F2, E2F7, EDARADD, EMB, EML4, EOMES, ESPN, EVI2B,
EVPL, F2RL1, FAM110A, FAT2, FBXL16, FCGBP, FCHO1, FCMR, FCRL2, FCRL3, FCRL5, FCRL6, FERMT1, FGD3, FGFR3, FNDC10, FOXJ1, FOXN1, FOXP3, FRMD4B, FUT2, FYB1, GALNT12, GALNT6, GAPT,
GATA3, GBP5, GCSAM, GFI1, GGA2, GJB3, GMIP, GPR132, GPR143, GPR15, GPR171, GPR55, GPR68, GPRIN2, GRAMD1C, GRAP2, GZMA, GZMH, GZMK, GZMM, HASPIN, HCN2, HELLS, HLA-DMB, HSH2D,
IFNLR1, IGLL5, IGSF9, IKBKE, IKZF1, IKZF2, IKZF3, IL10RA, IL12RB1, IL21R, IL22RA1, IL2RB, IL2RG, IL7R, ILDR1, INAVA, IPCEF1, IQANK1, IRAG2, IRF4, IRF5, IRF8, ITGA4, ITGAL, ITGB7,
ITK, JAKMIP1, JAML, JCHAIN, KCNA3, KCNN4, KDF1, KIF11, KIF21B, KLC3, KLRB1, KLRK1, LARGE2, LAT, LAX1, LCK, LEF1, LGALS9, LIG1, LIMK2, LMTK3, LPAR2, LPAR3, LPAR5, LRCH4,
LRRC56, LRRK1, LTB, LTB4R, LTB4R2, LY75, LY9, MAL2, MAP3K1, MAP4K1, MAPK13, MARVELD2, MATK, MCOLN2, MCTP2, MKI67, MPZL3, MREG, MS4A1, MST1R, MYB, MYCL, MZB1, NCR3, NELL2,
NEURL1B, NHERF1, NHSL1, NKG7, NLRC3, NLRP2, NUAK2, NUP210, NUSAP1, OSBPL3, OXNAD1, P2RY10, PAK6, PARD6G, PARP15, PARP8, PASK, PATL2, PAX5, PBX4, PDCD1, PDCD4, PDE7A, PIM2, PLA2G4F,
PLAC8, PLCH2, PLEK2, POU2AF1, PRDM1, PRF1, PRKCQ, PRKX, PRSS12, PRSS16, PSD4, PTGFRN, PTK2B, PTPN22, PTPN6, PTPN7, PTPRC, PYCARD, PYHIN1, RAB11FIP4, RAB27B, RAB37, RAB39B, RAP2B, RASAL3,
RASGRP1, RASSF5, RBM47, RCAN3, RCC2, RGS14, RHOH, RIN1, RNF43, RNF44, RPS6KA1, RTKN2, RTP5, RUNX2, RUNX3, S1PR5, SACK1F, SACK1H, SALL1, SAMD3, SAMD9, SAPCD2, SASH3, SBK1, SCML4,
SDC1, SDR42E1, SEMA4A, SEMA4D, SEPTIN1, SGO1, SH2D1A, SH2D3A, SH3BP1, SH3RF2, SIDT1, SIRPG, SIT1, SKAP1, SLA2, SLAMF1, SLAMF6, SLAMF7, SLC12A8, SLC16A13, SLFN12L, SMAGP, SOWAHD, SOX21, SOX9,
SP140, SPINT2, SPN, SPNS3, SPOCK2, SPTSSB, SRSF9, ST14, ST8SIA1, STAP1, STAP2, STAT4, STK17B, STXBP2, STYK1, SYK, SYT8, SYTL1, TAGAP, TBC1D10C, TBX21, TCF7, TENT5C, TESMIN, TESPA1,
TET3, TFAP2A, TFAP2C, TGFA, THEM5, THEMIS, TIAM1, TIGIT, TJP3, TLR10, TMC6, TMC8, TMEM154, TMEM156, TMEM63C, TMIGD2, TMPRSS13, TNFRSF13B, TNFRSF13C, TNFRSF18, TNFRSF25, TP63, TP73, TRABD2A, TRAF3IP3,
TRERF1, TRIM14, TRIM17, TRIM59, TTC16, TTC22, TXK, TYSND1, UBASH3A, VAMP8, VAV1, VAV3, VDR, VILL, WNT10A, WNT10B, ZAP70, ZBED2, ZBP1, ZBTB7C, ZC3H12D, ZNF101, ZNF185, ZNF296, ZNF675,
ZNF831
